ZNF548 (Homo sapiens): relations recorded in curated interaction databases

ZNF548 interacts with DISC1 (IntAct) [PMID 31413325]; LRRC36 (BioGRID) [PMID 33961781]; MTM1 (BioGRID) [PMID 28675297]; MTMR4 (BioGRID) [PMID 28675297]; NDEL1 (IntAct) [PMID 31413325]; RBM39 (BioGRID) [PMID 28302793].